# Driver genes in CCRCC

Organism: Homo sapiens
Source: IntOGen compendium of mutational cancer drivers

Drivers (46):
- AKAP9 (A-kinase anchoring protein 9): activating, (3% of 358 samples, TCGA_WXS_CCRCC)
- SMARCA4 (SWI/SNF related BAF chromatin remodeling complex subunit ATPase 4): activating, (3% of 110 samples, CPTAC_WXS_CCRCC_2020); (3% of 358 samples, TCGA_WXS_CCRCC)
- FLT4 (fms related receptor tyrosine kinase 4): loss of function, (1% of 143 samples, PCAWG_WGS_KIDNEY_RCC)
- CHD4 (chromodomain helicase DNA binding protein 4): activating, (2% of 358 samples, TCGA_WXS_CCRCC)
- BIRC6 (baculoviral IAP repeat containing 6): loss of function, (6% of 110 samples, CPTAC_WXS_CCRCC_2020) | activating, (4% of 143 samples, PCAWG_WGS_KIDNEY_RCC)
- BAP1 (BRCA1 associated deubiquitinase 1): loss of function, (11% of 110 samples, CPTAC_WXS_CCRCC_2020); (9% of 358 samples, TCGA_WXS_CCRCC) | activating, (3% of 143 samples, PCAWG_WGS_KIDNEY_RCC)
- MET (MET proto-oncogene, receptor tyrosine kinase): activating, (5% of 143 samples, PCAWG_WGS_KIDNEY_RCC)
- ARHGEF12 (Rho guanine nucleotide exchange factor 12): activating, (3% of 110 samples, CPTAC_WXS_CCRCC_2020)
- CLTC (clathrin heavy chain): activating, (2% of 143 samples, PCAWG_WGS_KIDNEY_RCC)
- CDK12 (cyclin dependent kinase 12): loss of function, (2% of 358 samples, TCGA_WXS_CCRCC)
- SPEN (spen family transcriptional repressor): ambiguous mode, (4% of 358 samples, TCGA_WXS_CCRCC)
- ARID1B (AT-rich interaction domain 1B): loss of function, (2% of 110 samples, CPTAC_WXS_CCRCC_2020)
- TP53 (tumor protein p53): loss of function, (5% of 110 samples, CPTAC_WXS_CCRCC_2020); (3% of 358 samples, TCGA_WXS_CCRCC) | activating, (2% of 143 samples, PCAWG_WGS_KIDNEY_RCC)
- TRRAP (transformation/transcription domain associated protein): activating, (4% of 110 samples, CPTAC_WXS_CCRCC_2020); (3% of 143 samples, PCAWG_WGS_KIDNEY_RCC)
- RAP1GDS1 (Rap1 GTPase-GDP dissociation stimulator 1): activating, (1% of 358 samples, TCGA_WXS_CCRCC)
- TGFBR2 (transforming growth factor beta receptor 2): loss of function, (2% of 110 samples, CPTAC_WXS_CCRCC_2020)
- SETD2 (SET domain containing 2, histone lysine methyltransferase): loss of function, (9% of 110 samples, CPTAC_WXS_CCRCC_2020); (12% of 143 samples, PCAWG_WGS_KIDNEY_RCC); 1 more
- VHL (von Hippel-Lindau tumor suppressor): loss of function, (20% of 10 samples, ICGC_WXS_CCRCC_RECA_CN_2019); (56% of 110 samples, CPTAC_WXS_CCRCC_2020); 2 more
- FAT1 (FAT atypical cadherin 1): activating, (4% of 143 samples, PCAWG_WGS_KIDNEY_RCC)
- NF2 (NF2, moesin-ezrin-radixin like (MERLIN) tumor suppressor): loss of function, (1% of 358 samples, TCGA_WXS_CCRCC)
- FAT3 (FAT atypical cadherin 3): activating, (4% of 143 samples, PCAWG_WGS_KIDNEY_RCC)
- ERBB4 (erb-b2 receptor tyrosine kinase 4): activating, (3% of 358 samples, TCGA_WXS_CCRCC)
- KMT2C (lysine methyltransferase 2C): loss of function, (4% of 143 samples, PCAWG_WGS_KIDNEY_RCC)
- ASXL1 (ASXL transcriptional regulator 1): loss of function, (1% of 358 samples, TCGA_WXS_CCRCC)
- CREBBP (CREB binding lysine acetyltransferase): activating, (3% of 143 samples, PCAWG_WGS_KIDNEY_RCC)
- ARID1A (AT-rich interaction domain 1A): loss of function, (3% of 358 samples, TCGA_WXS_CCRCC)
- MTOR (mechanistic target of rapamycin kinase): activating, (5% of 110 samples, CPTAC_WXS_CCRCC_2020); (8% of 143 samples, PCAWG_WGS_KIDNEY_RCC); 1 more
- RANBP2 (RAN binding protein 2): activating, (2% of 358 samples, TCGA_WXS_CCRCC)
- PTEN (phosphatase and tensin homolog): activating, (4% of 110 samples, CPTAC_WXS_CCRCC_2020); (3% of 143 samples, PCAWG_WGS_KIDNEY_RCC) | loss of function, (3% of 358 samples, TCGA_WXS_CCRCC)
- ARHGEF10L (Rho guanine nucleotide exchange factor 10 like): loss of function, (1% of 143 samples, PCAWG_WGS_KIDNEY_RCC)
- ATG7 (autophagy related 7): loss of function, (1% of 358 samples, TCGA_WXS_CCRCC)
- ARHGAP35 (Rho GTPase activating protein 35): loss of function, (3% of 143 samples, PCAWG_WGS_KIDNEY_RCC)
- NF1 (neurofibromin 1): loss of function, (2% of 358 samples, TCGA_WXS_CCRCC)
- RNF213 (ring finger protein 213): loss of function, (2% of 143 samples, PCAWG_WGS_KIDNEY_RCC)
- PBRM1 (polybromo 1): loss of function, (31% of 110 samples, CPTAC_WXS_CCRCC_2020); (22% of 143 samples, PCAWG_WGS_KIDNEY_RCC); 1 more
- ATM (ATM serine/threonine kinase): loss of function, (3% of 358 samples, TCGA_WXS_CCRCC)
- MSN (moesin): loss of function, (1% of 358 samples, TCGA_WXS_CCRCC)
- PTPRK (protein tyrosine phosphatase receptor type K): loss of function, (4% of 110 samples, CPTAC_WXS_CCRCC_2020)
- STAG2 (STAG2 cohesin complex component): loss of function, (2% of 358 samples, TCGA_WXS_CCRCC)
- PIK3CA (phosphatidylinositol-4,5-bisphosphate 3-kinase catalytic subunit alpha): activating, (4% of 110 samples, CPTAC_WXS_CCRCC_2020) | loss of function, (2% of 358 samples, TCGA_WXS_CCRCC)
- KDM5C (lysine demethylase 5C): loss of function, (20% of 10 samples, ICGC_WXS_CCRCC_RECA_CN_2019); (11% of 110 samples, CPTAC_WXS_CCRCC_2020); 2 more
- LRP1B (LDL receptor related protein 1B): loss of function, (5% of 110 samples, CPTAC_WXS_CCRCC_2020); (5% of 143 samples, PCAWG_WGS_KIDNEY_RCC)
- DNMT3A (DNA methyltransferase 3 alpha): loss of function, (1% of 143 samples, PCAWG_WGS_KIDNEY_RCC)
- KMT2D (lysine methyltransferase 2D): activating, (3% of 143 samples, PCAWG_WGS_KIDNEY_RCC)
- CACNA1D (calcium voltage-gated channel subunit alpha1 D): activating, (2% of 358 samples, TCGA_WXS_CCRCC)
- MAP3K1 (mitogen-activated protein kinase kinase kinase 1): loss of function, (1% of 143 samples, PCAWG_WGS_KIDNEY_RCC); (1% of 358 samples, TCGA_WXS_CCRCC)

Parent terms: is a Cancer driver genes, all tumour types
